GO term: lysyl-tRNA aminoacylation
Species: Xenopus laevis
Database: Gene Ontology annotations
Description: The process of coupling lysine to lysyl-tRNA, catalyzed by lysyl-tRNA synthetase. The lysyl-tRNA synthetase is a class-II synthetase. The activated amino acid is transferred to the 3'-OH group of a lysine-accetping tRNA.
Identifier: GO:0006430
Parent terms: is a tRNA aminoacylation for protein translation
Aspect: biological process
Evidence codes: IEA electronic annotation

Genes annotated directly (2):
- kars1.L (lysyl-tRNA synthetase 1 L homeolog): acts upstream of or within, IEA
- kars1.S (lysyl-tRNA synthetase 1 S homeolog): acts upstream of or within, IEA
